# neuromuscular junction

Organism: Homo sapiens
Source: Harmonizome dataset COMPARTMENTS Curated Protein Localization Evidence Scores
Set type: cellular component
Association: protein-cellular component associations by integrating evidence from manual literature curation
Measurement: association by literature curation

The junction between the axon of a motor neuron and a muscle fiber. In response to the arrival of action potentials, the presynaptic button releases molecules of neurotransmitters into the synaptic cleft. These diffuse across the cleft and transmit the signal to the postsynaptic membrane of the muscle fiber, leading to a change in post-synaptic potential. (Gene Ontology, GO_0031594)

Genes (47):
- CXADR (CXADR cell adhesion molecule)
- ITGB1 (integrin subunit beta 1)
- CDK5 (cyclin dependent kinase 5)
- CDK5R1 (cyclin dependent kinase 5 regulatory subunit 1)
- SPOCK1 (SPARC (osteonectin), cwcv and kazal like domains proteoglycan 1)
- F2R (coagulation factor II thrombin receptor)
- MUSK (muscle associated receptor tyrosine kinase)
- DNAJA3 (DnaJ heat shock protein family (Hsp40) member A3)
- PSEN1 (presenilin 1)
- CAV3 (caveolin 3)
- TBC1D24 (TBC1 domain family member 24)
- SERPINE2 (serpin family E member 2)
- CHRNA1 (cholinergic receptor nicotinic alpha 1 subunit)
- ACHE (acetylcholinesterase (Yt blood group))
- PSEN2 (presenilin 2)
- LRP4 (LDL receptor related protein 4)
- COL4A5 (collagen type IV alpha 5 chain)
- UNC13B (unc-13 homolog B)
- UTRN (utrophin)
- MYH9 (myosin heavy chain 9)
- SYNGR3 (synaptogyrin 3)
- RAPSN (receptor associated protein of the synapse)
- EFNA2 (ephrin A2)
- DOK7 (docking protein 7)
- UNC13A (unc-13 homolog A)
- MYH10 (myosin heavy chain 10)
- KCNC4 (potassium voltage-gated channel subfamily C member 4)
- KCNC3 (potassium voltage-gated channel subfamily C member 3)
- ANK3 (ankyrin 3)
- EPHA4 (EPH receptor A4)
- PDZRN3 (PDZ domain containing ring finger 3)
- CDH15 (cadherin 15)
- CAMK2D (calcium/calmodulin dependent protein kinase II delta)
- SNTA1 (syntrophin alpha 1)
- SV2A (synaptic vesicle glycoprotein 2A)
- HDAC4 (histone deacetylase 4)
- SYNC (syncoilin, intermediate filament protein)
- APP (amyloid beta precursor protein)
- PRKACA (protein kinase cAMP-activated catalytic subunit alpha)
- DES (desmin)
- DLG1 (discs large MAGUK scaffold protein 1)
- PRKAR1A (protein kinase cAMP-dependent type I regulatory subunit alpha)
- CIB2 (calcium and integrin binding family member 2)
- ITGA7 (integrin subunit alpha 7)
- NEFM (neurofilament medium chain)
- NRG1 (neuregulin 1)
- EPHA7 (EPH receptor A7)
